glycerophospholipase activity
Nakaseomyces glabratus CBS 138, Gene Ontology annotations

Catalysis of the hydrolysis of a glycerophospholipid.

Identifier: GO:0004620
Synonyms: glycerophospholipid hydrolase activity
Parent terms: is a phospholipase activity
Child terms with annotated genes: D-type glycerophospholipase activity (1)
Aspect: molecular function
Evidence codes: IEA electronic annotation

Genes annotated directly: enables, IEA (4):
- CAGL0H03575g
- PLB2 (lysophospholipase)
- PLB1 (lysophospholipase family protein)
- CAGL0E02321g

Further genes annotated to more specific terms (1):
- CAGL0H05885g
